# startle response

Organism: Mus musculus
Source: Gene Ontology annotations
Aspect: biological process
Evidence codes: IEA electronic annotation; IGI genetic interaction; IMP mutant phenotype; ISO sequence orthology; ISS sequence or structural similarity

An action or movement due to the application of a sudden unexpected stimulus.

Genes annotated directly (27):
- Grin2a (glutamate receptor, ionotropic, NMDA2A (epsilon 1)): acts upstream of or within, IMP PMID:11488959; IGI with Grin2b PMID:14985927
- Fabp7 (fatty acid binding protein 7, brain): acts upstream of or within, IMP PMID:18001149
- Penk (preproenkephalin): acts upstream of or within, IMP PMID:8849726
- Gabrb3 (GABRB3, gamma-aminobutyric acid type A receptor subunit beta 3): acts upstream of or within, IMP PMID:20699105
- Ucn (urocortin): involved in, IMP PMID:12192058
- Get1 (guided entry of tail-anchored proteins factor 1): acts upstream of or within, ISO (occurs in auditory hair cell) PMID:27458190
- Prkn (parkin RBR E3 ubiquitin protein ligase): acts upstream of or within, IMP PMID:15249681
- Comt (catechol-O-methyltransferase): acts upstream of or within, IMP PMID:24509724
- Glrb (glycine receptor, beta subunit): involved in, IEA; ISO; ISS PMID:8717357
- Drd2 (dopamine receptor D2): acts upstream of or within, IMP PMID:17712281
- Otof (otoferlin): acts upstream of or within, ISO (occurs in auditory hair cell) PMID:27458190
- Grin2d (glutamate receptor, ionotropic, NMDA2D (epsilon 4)): acts upstream of or within, IMP PMID:11488959; IMP PMID:9718984
- Mecp2 (methyl CpG binding protein 2): acts upstream of or within, IMP PMID:18321864
- Tuba1a (tubulin, alpha 1A): involved in, IMP PMID:21875651
- Grin2b (glutamate receptor, ionotropic, NMDA2B (epsilon 2)): acts upstream of or within, IMP PMID:11488959; IGI with Grin2a PMID:16221859 | involved in, IEA
- Csmd1 (CUB and Sushi multiple domains 1): acts upstream of or within, IMP PMID:24244513
- Kcna1 (potassium voltage-gated channel, shaker-related subfamily, member 1): involved in, IMP PMID:21966978; ISO
- Slitrk6 (SLIT and NTRK-like family, member 6): acts upstream of or within, IMP PMID:19936227; IMP PMID:21298075
- Chd8 (chromodomain helicase DNA binding protein 8): acts upstream of or within, IMP PMID:27602517
- Glra1 (glycine receptor, alpha 1 subunit): acts upstream of or within, IMP PMID:11275284; IMP PMID:12380014; IMP PMID:16964444; IMP PMID:17114051; 4 more | involved in, ISS; ISO
- Grin1 (glutamate receptor, ionotropic, NMDA1 (zeta 1)): acts upstream of or within, IMP PMID:10818139
- Pcdh15 (protocadherin 15): acts upstream of or within, IMP PMID:15811708
- Npas1 (neuronal PAS domain protein 1): acts upstream of or within, IGI with Npas3 PMID:15347806 | involved in, IEA
- Cntnap2 (contactin associated protein-like 2): involved in, ISO
- Npas3 (neuronal PAS domain protein 3): acts upstream of or within, IGI with Npas1 PMID:15347806 | involved in, IEA
- Npr2 (natriuretic peptide receptor 2): involved in, IMP PMID:30275816
- Kcnh1 (potassium voltage-gated channel, subfamily H (eag-related), member 1): involved in, ISO

Shown not to apply (4):
- Drd1 (dopamine receptor D1): acts upstream of or within, IMP PMID:17324452; IMP PMID:17712281
- Drd2 : acts upstream of or within, IMP PMID:17324452
- Grin2a : acts upstream of or within, IMP PMID:9718984
- Grin2c (glutamate receptor, ionotropic, NMDA2C (epsilon 3)): acts upstream of or within, IMP PMID:9718984

Further genes annotated to more specific terms (16):
- Adora2a (adenosine A2a receptor)
- Aph1b (aph1 homolog B, gamma secretase subunit)
- Aph1c (aph1 homolog C, gamma secretase subunit)
- Bace1 (beta-site APP cleaving enzyme 1)
- Ctnna2 (catenin alpha 2)
- Dbn1 (drebrin 1)
- Drd3 (dopamine receptor D3)
- Drd4 (dopamine receptor D4)
- Dvl1 (dishevelled segment polarity protein 1)
- Grid2 (glutamate receptor, ionotropic, delta 2)
- Grin3a (glutamate receptor ionotropic, NMDA3A)
- Mdga1 (MAM domain containing glycosylphosphatidylinositol anchor 1)
- Nlgn3 (neuroligin 3)
- Nrxn1 (neurexin I)
- Pten (phosphatase and tensin homolog)
- Slc6a3 (solute carrier family 6 (neurotransmitter transporter, dopamine), member 3)

Identifier: GO:0001964
Parent terms: is a response to external stimulus; is a neuromuscular process
Child terms with annotated genes: prepulse inhibition (21)
